common bile duct development (GO:0061009)
Mus musculus, miEAA, GO Annotations indirect mature

microRNAs (10):
mmu-miR-124-3p, mmu-miR-146a-5p, mmu-miR-1894-5p, mmu-miR-1a-3p, mmu-miR-23b-3p, mmu-miR-3473c, mmu-miR-375-3p, mmu-miR-692, mmu-miR-7b-5p, mmu-miR-9-5p
